Relations of Homo sapiens STK32A in curated interaction databases, through Pathway Commons

STK32A interacts with CCT2 (IntAct/BioGRID) [PMID 32707033]; CCT3 (IntAct/BioGRID) [PMID 32707033]; CCT4 (IntAct/BioGRID) [PMID 32707033]; CCT5 (IntAct/BioGRID) [PMID 32707033]; CCT6A (IntAct/BioGRID) [PMID 32707033]; CCT7 (IntAct/BioGRID) [PMID 32707033]; CCT8 (IntAct/BioGRID) [PMID 32707033]; CDC37 (IntAct/BioGRID) [PMID 32296183, 32707033]; CDKL3 (IntAct/BioGRID) [PMID 32707033]; CST7 (IntAct/BioGRID) [PMID 28514442]; FKBP5 (IntAct/BioGRID) [PMID 32707033]; HSP90AA1 (IntAct/BioGRID) [PMID 32707033]; HSP90AB1 (IntAct/BioGRID) [PMID 32707033]; PRKCE (IntAct/BioGRID) [PMID 32707033]; TCP1 (IntAct/BioGRID) [PMID 32707033].